Gene set: GILTERITINIB
Species: Homo sapiens
Database: Harmonizome dataset DGIdb Drug Targets 2026
Link: https://dgidb.org/results?searchType=drug&searchTerms=GILTERITINIB
Set type: drug
Association: protein-drug associations by data aggregation and curation
Measurement: association by data aggregation

Genes (16):
CBL, FLT3, IDH2, EML4, AXL, MERTK, NRAS, LTK, ALK, ROS1, JAK3, KIT, JAK2, NTRK1, RET, BRAF
